MGE_256, allen brain
Homo sapiens, Human Reference Atlas ASCT+B tables

Located in: cerebral cortex
Organ: allen brain
References: Siletti, Kimberly et al. 2022. "Transcriptomic diversity of cell types across the adult human brain." bioRxiv. https://doi.org/10.1101/2022.10.12.511898; https://doi.org/10.1101/2022.10.12.511898

Gene markers (3):
- ADAMTS17 (ADAM metallopeptidase with thrombospondin type 1 motif 17)
- MYBPC1 (myosin binding protein C1)
- SHISA8 (shisa family member 8)
